Organism: Homo sapiens
Source: miEAA, miRPathDB Reactome mature

microRNAs (32):
hsa-miR-98-5p, hsa-miR-4766-5p, hsa-miR-6745, hsa-miR-6839-3p, hsa-miR-363-5p, hsa-miR-4507, hsa-miR-146a-3p, hsa-miR-6822-3p, hsa-miR-34a-5p, hsa-miR-4483, hsa-miR-1293, hsa-miR-3940-5p, hsa-miR-6756-5p, hsa-miR-1276, hsa-miR-4758-5p, hsa-miR-31-5p, hsa-miR-8057, hsa-miR-6802-5p, hsa-miR-5693, hsa-miR-1287-5p, hsa-miR-629-5p, hsa-miR-6766-5p, hsa-miR-138-5p, hsa-miR-1238-5p, hsa-miR-760,
hsa-miR-652-3p, hsa-miR-3935, hsa-miR-100-5p, hsa-miR-6748-5p, hsa-miR-5004-3p, hsa-miR-296-3p, hsa-miR-92b-5p

microRNA set: Packaging Of Telomere Ends
